GO term: clathrin-coated vesicle
Species: Candida parapsilosis CDC317
Database: Gene Ontology annotations
Description: A vesicle with a coat formed of clathrin connected to the membrane via one of the clathrin adaptor complexes.
Identifier: GO:0030136
Parent terms: is a coated vesicle
Child terms with annotated genes: trans-Golgi network transport vesicle (3); clathrin-coated vesicle membrane (3)
Aspect: cellular component
Evidence codes: IEA electronic annotation

Genes annotated directly (1):
- CPAR2_402530 (uncharacterized protein): located in, IEA

Further genes annotated to more specific terms (3):
CPAR2_400430, CHC1, CPAR2_400550
